# left ventricular noncompaction

Organism: Caenorhabditis elegans
Source: Alliance of Genome Resources disease annotations
Evidence codes: IEA electronic annotation

An intrinsic cardiomyopathy characterized by distinctive (spongy) morphological appearance of the LV myocardium.

Associated genes (5):
- chd-3 (Chromodomain-helicase-DNA-binding protein 3 homolog): implicated via orthology, IEA based on Chd4 (Mmu)
- dyb-1 (Dystrobrevin-1): implicated via orthology, IEA based on DTNA (Hsa)
- let-418 (Protein let-418): implicated via orthology, IEA based on Chd4 (Mmu)
- zipt-15 (Zinc transporter ZIP8): implicated via orthology, IEA based on Slc39a8 (Mmu)
- zipt-16 (Zrt (ZRT), Irt- (IRT-) like Protein Transporter): implicated via orthology, IEA based on Slc39a8 (Mmu)

Further genes annotated to more specific terms (5):
unc-54, myo-2, myo-5, myo-3, myo-1

Identifier: DOID:0060480
Synonyms: left ventricular hypertrabeculation; LVNC; ncCM; non-compaction cardiomyopathy
Parent terms: is a intrinsic cardiomyopathy; is a Isolated Noncompaction of the Ventricular Myocardium
Child terms with annotated genes: dilated cardiomyopathy 1S (5)
